# Golgi calcium ion transport

Organism: Drosophila melanogaster
Source: Gene Ontology annotations
Aspect: biological process
Evidence codes: IBA biological aspect of ancestor

The directed movement of calcium ions (Ca2+) into, out of or within the Golgi apparatus.

Genes annotated directly (1):
- CG42542 (uncharacterized protein): involved in, IBA

Further genes annotated to more specific terms (1):
SPoCk

Identifier: GO:0032472
Synonyms: Golgi calcium transport
Parent terms: is a calcium ion transport
Child terms with annotated genes: Golgi calcium ion transmembrane transport (1)
